GO term: regulation of secretion
Species: Canis lupus familiaris
Database: Gene Ontology annotations
Description: Any process that modulates the frequency, rate or extent of the controlled release of a substance from a cell or a tissue.
Identifier: GO:0051046
Parent terms: is a regulation of transport
Regulates: regulates secretion
Child terms with annotated genes: regulation of peptide secretion (78); regulation of gamma-aminobutyric acid secretion (1); regulation of icosanoid secretion (6); regulation of excretion (2); regulation of saliva secretion (4); positive regulation of secretion (113); negative regulation of secretion (64); regulation of gastric acid secretion (5); regulation of mucus secretion (2); regulation of pancreatic juice secretion (2); regulation of bile acid secretion (2); regulation of lactation (2); regulation of secretion by cell (250)
Aspect: biological process
Evidence codes: IBA biological aspect of ancestor; IEA electronic annotation

Genes annotated directly (2):
- ICA1L (islet cell autoantigen 1 like): involved in, IBA
- PTPRN (protein tyrosine phosphatase receptor type N): involved in, IBA; IEA

Genes annotated directly: involved in, IEA (4):
- A0A8I3NNM4
- A0A8I3NW76
- POFUT2 (protein O-fucosyltransferase 2)
- TNF (tumor necrosis factor)

Further genes annotated to more specific terms (271):
HNF4A, TMEM181, IL6, KCNA2, NNAT, SOX4, CD200, PRKN, FGB, TCF7L2, INS, RIC1, SLC9B2, NMB, FAM3D, AVPR1B, MCTP2, IFNG, RAB26, RPH3AL, SYK, CRHBP, PRL, TSG101, TGFB1,
GDF9, RAB27A, NLGN1, SIRT4, TRH, INHBB, GCG, RAB3A, GPER1, DRD3, HAP1, APBB3, ADTRP, FES, KCNJ11, INHBA, PLA2R1, EGF, FGG, FGR, CCKAR, TFF2, PRKCG, CASK, A0A8I3NAH0,
SYT2, RSAD2, HTR1B, DPH3, ADRA2A, NPVF, RPH3A, DOC2A, SYN1, STXBP3, ALOX12B, SDC1, MC5R, TLR2, DNAJC1, G6PC2, MTNR1B, CLOCK, SCAMP5, SNX4, CACNA1I, APOE, ERBB3, SYT11, RIMS4,
RAB9A, SPI1, CRHR1, MCU, ALOX5, ERP29, PTPN23, CHGA, CLDN2, MICAL1, RAB3D, MIF, PLA2G10, RFX6, FBXL20, SIRT6, LEP, NR1H4, TNFRSF1B, UCN3, TRPM5, KLF7, CPLX2, GPR158, ZP3,
ATP13A2, ANKRD1, TSPOAP1, SCT, ANXA1, PASK, SYT6, SLC4A8, TLR4, ABCC8, NLGN2, LRRC8A, HTR1A, CCL5, RAB33B, TGFB2, SRI, SYT7, GHRL, FERRY3, EDN1, TPCN2, CPLX4, LRRK2, EXPH5,
CARTPT, ITGAM, PICK1, LGI3, VPS4A, STK39, SPHK2, P3H1, PRKCB, SSTR5, CD2AP, CPLX1, A0A8I3NAA7, PNKD, C2CD2L, TFAP2B, CHMP2A, CPLX3, UCN, KRT20, SV2B, IL1B, ZBED6, HTR2C, PAX8,
NKX3-1, PPID, SYTL4, TIFAB, OPRM1, NPY2R, F2RL1, LOC489080, SDC4, KISS1R, KCNB1, RAB5A, FBXO45, HGS, AQP1, PREPL, ADCY5, DOC2B, SOX11, C1QTNF3, RAB11FIP3, SNAPIN, SYT4, LOC106559928, CRY1,
TMED10, KCNQ1, BGLAP, GIP, POMC, NEUROG1, PDPK1, MLXIPL, FFAR4, SLC2A2, POFUT3, ADORA3, RAP1A, RIMS2, CD177, SEPTIN1, MCTP1, RUFY4, RIMS3, SERGEF, P2RY2, FFAR2, TNFRSF11A, GRP, NOS2,
PTGER3, TFR2, GOLPH3L, DRD4, GJA1, CRH, SNCA, FGF10, SRRM3, SV2C, OR51E2, HIP1R, CRY2, SYT8, SYT13, KCNK9, DISP1, GPR151, SYT10, STAM, A0A8I3MLP2, RALA, RIMS1, DTNBP1, FFAR1,
CYP19A1, ISL1, ABCB11, IRS1, CBARP, RAB37, CHD7, A0A8I3Q5I0, A0A8I3MKX3, STXBP1, CCR2, LAMP1, PIM3, RHBDF1, TM7SF3, F2R, HCRT, RHBDF2, PDE1C, DVL1, INHA, CAPN10, NOTCH1, RAPGEF4, CADPS,
DRD2, STC1, STXBP4, CADPS2, ADCY8, RAC2, PLA2G3, CSPG5, SCG5, OAS2, SYT3, STX4, IL1RAPL1, BLK, POFUT4, NR1D1, TGFB3, GNAQ, STX1B, GCK, IRS2
